# 46,XY gonadal dysgenesis with minifascicular neuropathy

Organism: Homo sapiens
Source: Alliance of Genome Resources disease annotations
Evidence codes: IAGP association of genotype and phenotype

A gonadal dysgenesis that characterized by minifascicular neuropathy and that has material basis in mutation in the desert hedgehog gene (DHH).

Associated genes (1):
- DHH (desert hedgehog signaling molecule): implicated, IAGP

Identifier: DOID:0051055
Synonyms: 46,XY Partial Gonadal Dysgenesis, with Minifascicular Neuropathy; GDMN
Parent terms: is a polyneuropathy; is a 46,XY complete gonadal dysgenesis
